# GSS

Organism: Homo sapiens
Source: Enrichr library DepMap CRISPR GeneDependency CellLines 2023
Set type: genes whose CRISPR knockout reduces the fitness of a cancer cell line
Resource: https://depmap.org/

Genes (305):
LYSMD1, MRPL46, GET1, SLC4A5, PEX5L, CAMKK2, MRPL17, NDUFB11, TWF1, OR7G2, SLC13A2, SNRNP48, COA3, MRPL51, MRPL14, NDUFB2, MDH2, VCF2, SLC7A1, MED10, PFAS, KRABD5, PET117, UQCRB, MRPS31,
TEF, CS, OTUD5, GART, MRPS35, COX4I1, TADA2B, KMT5B, VPS16, NDUFB4, SLC25A51, MRNIP, CD276, CROCC, MRPS27, KDM5C, MED15, LIAS, LRRC37A2, KRTAP4-3, NDUFA10, FAM185A, HARS2, OR8A1, ATP2B1,
MRPL58, FARS2, NDUFS1, CAMLG, ADAM11, C1QTNF4, DNAJC19, LLPH, ZNF284, DMAC1, MRPL24, NDUFS2, UBE2Z, QRSL1, BCS1L, IRS2, MED25, MRPL20, NIPBL, DICER1, SCAF8, KIFBP, C1QBP, AHCYL1, OR1E2,
SOX9, DLD, VEZF1, ATP1B3, WASHC2C, MRPS7, ASCL2, SIGLEC11, SCO2, KRTAP19-3, CYC1, OR10T2, TMEM230, COX6C, MRPS26, TLE3, PLEKHM1, CIT, SDHB, PEMT, LRRC37B, NME6, KRTAP9-6, MAPK1IP1L, MTHFD1,
UQCRQ, PPCS, KRTAP5-3, METTL17, MRPS18C, MT1G, KIF14, MRPS15, MRPS30, ZBTB7A, AKR1B15, C17orf58, FASTKD5, CYP2A13, NUTM2A, RELA, HEXIM1, HSP90AB1, CNOT2, KPNA2, NDUFV1, MRPL40, CDC25B, HAP1, NDUFB8,
CFDP1, PPIH, PLEKHN1, UGT1A4, MED13, ADSS2, LARS2, STK11, ANKRD35, CYB561, NDUFV2, COA7, IDH3A, RBM10, NDUFC1, TAF5L, AARS2, TWNK, ATP5PO, CTNNB1, COX10, OR10A4, MRPL16, HAPLN2, SLC1A5,
SLC4A7, CEP131, CAND1, SLC16A1, TUBB2B, MT2A, FBLIM1, MRPS18B, ARF6, MRPL23, KLF4, UBXN4, MRPL28, STAMBP, SAMD4B, TSC22D2, FPGS, MRPL50, IGF1R, PROCA1, TAFAZZIN, ANO1, SCNM1, COA6, STAG2,
SSBP3, GJA3, NDUFA9, UNC13D, MRPS6, MRPL18, PRM2, KMT2B, DDA1, COX6B1, ZNF532, MRPL52, COX11, RNF40, WARS2, CIAO2A, ENSA, TMX2, RAC3, COA5, TMSB10, TCF7L2, IST1, RARS2, POTEH,
MRPL48, TEFM, TAF6L, GLRX5, E2F3, SOCS5, PTPRT, RPUSD4, SLC25A5, EPOP, PHF12, NUP35, ECSIT, CIMAP3, EGR2, PIK3CA, IMPDH2, ZNF428, OR6C6, DROSHA, DHX30, COP1, POLR2M, MRPL15, KISS1,
KCND3, COX5B, GPAT2, CNN2, DET1, AURKAIP1, MRPL9, WAC, BIRC6, NDUFB6, RPRD2, EARS2, FAM25A, TEPSIN, AGAP9, NME2, REV3L, NDUFA6, TSPYL5, GFM1, ZDHHC24, CEP43, GRSF1, PDCD6IP, HDGFL2,
THAP5, CNOT7, ARHGEF5, TIMMDC1, NDUFA8, GADD45GIP1, VOPP1, NAMPT, NDUFA2, MED7, SLX9, MRPL3, PTCD1, KRTAP4-8, NAF1, MICOS13, CPAMD8, ATXN10, ARRB1, ELOA, TRIP12, PRORP, LGALS9B, ANXA9, PHC1,
COXFA4, FAM50A, SCGB1D1, ALAD, ATIC, AQP7, TRMT10C, HMGN1, RAB10, COX18, YPEL1, MICOS10, PRRC2A, SRD5A3, DPPA5, ADNP, HSD17B10, ANAPC7, CCNC, UQCR10, STEEP1, RUNX1, FASTKD4, NPAS4, UEVLD,
ZMYND8, CDC42SE1, MRPL2, SLC3A2, BET1
